Organism: Gallus gallus
Source: miEAA, miRTarBase mature

microRNAs (1):
gga-miR-23b-5p

microRNA set: WNK1
